Compound: coenzyme A
Species: Homo sapiens
Database: DSigDB
Evidence: PubChem bioassay activity

Targets (1):
- AASDHPPT (aminoadipate-semialdehyde dehydrogenase-phosphopantetheinyl transferase)
